# TG(24:1(15Z)/22:0/20:2n6)

Organism: Homo sapiens
Source: Harmonizome dataset HMDB Metabolites of Enzymes
Set type: metabolite
Association: protein-metabolite associations by manual literature curation
Measurement: association by literature curation

Genes (34):
- APOA1 (apolipoprotein A1)
- APOA4 (apolipoprotein A4)
- APOA5 (apolipoprotein A5)
- APOB (apolipoprotein B)
- APOC3 (apolipoprotein C3)
- APOE (apolipoprotein E)
- CD36 (CD36 molecule (CD36 blood group))
- CEL (carboxyl ester lipase)
- CES1 (carboxylesterase 1)
- CETP (cholesteryl ester transfer protein)
- CPT1A (carnitine palmitoyltransferase 1A)
- CPT1B (carnitine palmitoyltransferase 1B)
- CPT2 (carnitine palmitoyltransferase 2)
- DGAT1 (diacylglycerol O-acyltransferase 1)
- DGAT2 (diacylglycerol O-acyltransferase 2)
- LIPA (lipase A, lysosomal acid type)
- LIPC (lipase C, hepatic type)
- LIPE (lipase E, hormone sensitive type)
- LIPF (lipase F, gastric type)
- LIPG (lipase G, endothelial type)
- LPL (lipoprotein lipase)
- MGLL (monoglyceride lipase)
- MOGAT1 (monoacylglycerol O-acyltransferase 1)
- MOGAT2 (monoacylglycerol O-acyltransferase 2)
- MOGAT3 (monoacylglycerol O-acyltransferase 3)
- MTTP (microsomal triglyceride transfer protein)
- P4HB (prolyl 4-hydroxylase subunit beta)
- PLB1 (phospholipase B1)
- PNLIP (pancreatic lipase)
- PNLIPRP1 (pancreatic lipase related protein 1)
- PNLIPRP2 (pancreatic lipase related protein 2 (gene/pseudogene))
- PNPLA3 (patatin like domain 3, 1-acylglycerol-3-phosphate O-acyltransferase)
- PNPLA4 (patatin like domain 4, phospholipase and triacylglycerol lipase)
- SLC27A1 (solute carrier family 27 member 1)

Link: http://www.hmdb.ca/metabolites/HMDB52000
